microRNA set: Nuclear import of Rev protein
Species: Homo sapiens
Database: miEAA, miRPathDB Reactome mature

microRNAs (21):
- hsa-miR-31-3p
- hsa-miR-324-5p
- hsa-miR-193b-3p
- hsa-miR-635
- hsa-miR-149-5p
- hsa-miR-4475
- hsa-miR-423-3p
- hsa-miR-8067
- hsa-miR-182-5p
- hsa-miR-15b-5p
- hsa-miR-6508-5p
- hsa-miR-125b-5p
- hsa-miR-34a-3p
- hsa-miR-4312
- hsa-miR-93-5p
- hsa-miR-92a-3p
- hsa-miR-652-3p
- hsa-miR-3161
- hsa-miR-30a-3p
- hsa-miR-5007-5p
- hsa-miR-376a-2-5p
